Organism: Homo sapiens
Source: Harmonizome dataset GO Molecular Function Annotations
Set type: molecular function
Association: gene-molecular function associations from curated gene annotations
Measurement: association by literature curation

Genes (11):
- APC (APC regulator of Wnt signaling pathway)
- PTPRK (protein tyrosine phosphatase receptor type K)
- CDH1 (cadherin 1)
- DSG1 (desmoglein 1)
- CDH2 (cadherin 2)
- CTNNA1 (catenin alpha 1)
- PTPRJ (protein tyrosine phosphatase receptor type J)
- LEF1 (lymphoid enhancer binding factor 1)
- TCF7L2 (transcription factor 7 like 2)
- PTPRT (protein tyrosine phosphatase receptor type T)
- FER (FER tyrosine kinase)

Set: gamma-catenin binding
Interacting selectively and non-covalently with the gamma subunit of the catenin complex. (Gene Ontology, GO_0045295)
Link: http://amigo.geneontology.org/amigo/term/GO:0045295
